# Arterial cells, Lung

Organism: Mus musculus
Source: singleCellBase
Tissue: Lung

Markers, PMID 32059772 (1):
Gja5

Papers: Epithelial Vegfa Specifies a Distinct Endothelial Population in the Mouse Lung
